shortened life span
Caenorhabditis elegans, WormBase phenotype annotations

The duration of viability in the adult phase of the life-cycle is less than that of control animals.

Identifier: WBPhenotype:0001171
Parent terms: is a life span phenotype

Genes whose perturbation gives this phenotype (626):
- pals-22: (RNAi) WBPaper00031212
- rab-3: (allele) WBPaper00049012
- ins-7: (RNAi) WBPaper00035479
- gei-4: (RNAi) WBPaper00041716
- set-17: (RNAi) WBPaper00040568
- unc-30 (Homeobox domain-containing protein;Homeobox protein unc-30): (allele) WBPaper00061439
- F10G7.9: (allele) WBPaper00066721
- sma-1: (RNAi) WBPaper00048923
- mogs-1: (RNAi) WBPaper00042571
- vps-33.1: (RNAi) WBPaper00031212
- top-1: (RNAi) WBPaper00031212
- F43D9.8: (allele) WBPaper00046847
- F40G12.7: (RNAi) WBPaper00031212
- jkk-1: (allele) WBPaper00025132
- F52C6.2: (RNAi) WBPaper00031212
- pek-1: (RNAi) WBPaper00036256
- let-522: (RNAi) WBPaper00031212
- mfb-1 (F-box domain-containing protein): (RNAi) WBPaper00048923
- scl-1: (RNAi) WBPaper00005759
- his-38: (RNAi) WBPaper00060516
- set-32: (RNAi) WBPaper00040568
- tsp-17: (allele) WBPaper00053621
- vps-22: (RNAi) WBPaper00031212; (RNAi) WBPaper00040568
- djr-1.1: (allele) WBPaper00042333
- jnk-1: (allele) WBPaper00025132
- pbs-6: (RNAi) WBPaper00029221
- tpi-1: (RNAi) WBPaper00031350
- usp-48: (RNAi) WBPaper00031212
- fat-7: (RNAi) WBPaper00029195; (RNAi) WBPaper00027707; (RNAi) WBPaper00031804; 2 more
- M117.3: (RNAi) WBPaper00034717
- rpt-1: (RNAi) WBPaper00029221; (RNAi) WBPaper00041716
- his-73: (RNAi) WBPaper00041716
- vit-6: (allele) WBPaper00051305
- alg-1: (allele) WBPaper00061892
- set-3: (RNAi) WBPaper00040568
- pqn-90: (RNAi) WBPaper00026929
- abu-11 (Activated in Blocked Unfolded protein response): (RNAi) WBPaper00026929; (RNAi) WBPaper00036256; (RNAi) WBPaper00044685
- Y61A9LA.12: (RNAi) WBPaper00031212
- atfs-1: (allele) WBPaper00042171; (allele) WBPaper00050142; (RNAi) WBPaper00044685; 1 more
- pdha-1: (RNAi) WBPaper00037741; (RNAi) WBPaper00041750; (RNAi) WBPaper00060084
- jmjd-5: (RNAi) WBPaper00040568
- gei-3 (HMG box domain-containing protein): (RNAi) WBPaper00065841
- mtm-3: (RNAi) WBPaper00031664
- lin-13: (allele) WBPaper00049368
- mir-124: (allele) WBPaper00041652
- sacm-1L: (RNAi) WBPaper00031212
- DY3.t2: (RNAi) WBPaper00048923
- pigb-1: (RNAi) WBPaper00036765
- rbm-39: (RNAi) WBPaper00031212
- asp-3: (RNAi) WBPaper00041315
- folt-1: (allele) WBPaper00036214
- his-17: (RNAi) WBPaper00041716
- pmk-3: (allele) WBPaper00049830; (RNAi) WBPaper00049830
- frpr-18: (allele) WBPaper00065376
- tag-266: (RNAi) WBPaper00031212; (RNAi) WBPaper00041315
- gcn-2: (RNAi) WBPaper00041212
- nlg-1: (allele) WBPaper00035615
- pas-5: (RNAi) WBPaper00029221
- rpn-10: (RNAi) WBPaper00029221
- F45G2.8 (Mitochondrial import inner membrane translocase subunit tim-16): (RNAi) WBPaper00045028
- wwp-1: (RNAi) WBPaper00031212
- nol-6: (allele) WBPaper00047105
- wip-1: (RNAi) WBPaper00031212
- mag-1: (RNAi) WBPaper00031212
- rbx-1: (RNAi) WBPaper00037867
- nfi-1: (allele) WB:WBVar00241194
- snb-1 (Synaptobrevin-1): (RNAi) WBPaper00058720
- efk-1: (RNAi) WBPaper00059657
- snap-1: (RNAi) WBPaper00041716
- vps-34: (RNAi) WBPaper00040180; (RNAi) WBPaper00049792
- ced-1: (allele) WBPaper00032003
- rbr-2 (Lysine-specific demethylase rbr-2): (allele) WBPaper00036383; (RNAi) WBPaper00040327
- taf-1: (RNAi) WBPaper00041716
- dxbp-1: (RNAi) WBPaper00036256
- lsy-2: (RNAi) WBPaper00065841
- timm-17B.1: (RNAi) WBPaper00045028
- ttll-12: (RNAi) WBPaper00040568
- pbs-3: (RNAi) WBPaper00029221
- ima-3: (RNAi) WBPaper00041716
- ulp-1: (RNAi) WBPaper00031212
- amx-1: (RNAi) WBPaper00040568
- gsp-1: (RNAi) WBPaper00041212
- nhr-49: (allele) WB:WBVar00091390; (RNAi) WBPaper00027365; (RNAi) WBPaper00031804; 2 more
- lin-45 (Raf homolog serine/threonine-protein kinase): (RNAi) WBPaper00036470
- lin-40: (RNAi) WBPaper00031212; (RNAi) WBPaper00060084
- sftb-1: (RNAi) WBPaper00045829; (RNAi) WBPaper00041716
- ptp-2: (RNAi) WBPaper00027173
- rsr-2: (RNAi) WBPaper00031212
- atf-6: (RNAi) WBPaper00036256
- cul-3: (RNAi) WBPaper00029221
- kgb-1: (allele) WBPaper00046151
- his-40: (RNAi) WBPaper00041716
- arl-3: (RNAi) WBPaper00036280
- pqn-91: (RNAi) WBPaper00026929
- egl-4: (allele) WBPaper00027171
- trx-1: (RNAi) WBPaper00026991
- mml-1: (allele) WBPaper00041842
- hsp-6: (RNAi) WBPaper00028954; (RNAi) WBPaper00035985; (RNAi) WBPaper00044685
- eif-2beta: (RNAi) WBPaper00029008
- dcn-1: (RNAi) WBPaper00041716
- T19B10.2: (RNAi) WBPaper00031212
- vps-20: (RNAi) WBPaper00031212
- M01G12.16: (RNAi) WBPaper00005342
- hlh-30: (allele) WBPaper00045314
- bmk-1: (RNAi) WBPaper00048461
- mes-4: (RNAi) WBPaper00033449
- ife-2: (RNAi) WBPaper00036765
- pie-1: (RNAi) WBPaper00033449; (RNAi) WBPaper00041716
- act-1: (RNAi) WBPaper00048923
- pola-1 (DNA polymerase): (RNAi) WBPaper00031307
- cst-2: (RNAi) WBPaper00027662
- pdp-1: (allele) WBPaper00038374; (RNAi) WBPaper00038374
- lgc-26: (RNAi) WBPaper00035230
- his-45: (RNAi) WBPaper00041716
- natc-1: (allele) WBPaper00045887
- ubh-1: (RNAi) WBPaper00027616
- mcp-1 (GDP-D-glucose phosphorylase 1): (RNAi) WBPaper00039785
- spr-5: (RNAi) WBPaper00040568
- lin-65: (allele) WBPaper00050412
- set-12: (RNAi) WBPaper00040568
- aak-1: (RNAi) WBPaper00035479
- lsd-1: (RNAi) WBPaper00040568
- vrk-1: (RNAi) WBPaper00031212
- tbcd-1: (RNAi) WBPaper00041716
- hmg-1.2: (RNAi) WBPaper00041716
- prmt-1: (allele) WBPaper00038379
- ndc-80: (RNAi) WBPaper00041716
- vhp-1 (Tyrosine-protein phosphatase vhp-1;protein-tyrosine-phosphatase): (RNAi) WBPaper00041045
- pqn-76: (RNAi) WBPaper00026929
- pgl-3: (RNAi) WBPaper00033449
- F35C8.8: (allele) WBPaper00025132
- drp-1: (allele) WBPaper00056369
- mir-71: (allele) WBPaper00040961; (RNAi) WBPaper00040961
- set-5: (RNAi) WBPaper00040568
- icd-2: (RNAi) WBPaper00046643
- ubq-1: (RNAi) WBPaper00044685
- C06H2.7: (allele) WBPaper00036214
- sod-1: (allele) WBPaper00032989
- klo-1: (RNAi) WBPaper00037595
- abu-14: (RNAi) WBPaper00041716
- rpn-12: (RNAi) WBPaper00029221
- his-5: (RNAi) WBPaper00060516
- set-20: (RNAi) WBPaper00040568
- set-23: (RNAi) WBPaper00040568
- his-27: (RNAi) WBPaper00041716
- hgap-1: (allele) WBPaper00044660
- alg-2 (Protein argonaute-1): (allele) WBPaper00061892; (RNAi) WBPaper00031212
- F40C5.2 (UBC core domain-containing protein): (RNAi) WBPaper00031212
- sbp-1: (RNAi) WBPaper00027707
- sin-3: (allele) WBPaper00055902
- sir-2.1: (allele) WBPaper00029007; (RNAi) WBPaper00034717; (RNAi) WBPaper00044685
- ulp-2: (RNAi) WBPaper00029221
- let-363: (RNAi) WBPaper00029007
- hif-1: (RNAi) WBPaper00042236; (RNAi) WBPaper00044281
- tomm-22: (RNAi) WBPaper00045028
- ccdc-55: (RNAi) WBPaper00041716
- hrpu-1: (RNAi) WBPaper00041716
- malt-1: (RNAi) WBPaper00054682
- sip-1: (allele) WBPaper00046847
- gars-1: (RNAi) WBPaper00041716
- ccr-4: (RNAi) WBPaper00031212
- pyk-1: (RNAi) WBPaper00041315
- D1086.10 (DUF281 domain-containing protein;Salivary glue protein Sgs-3-like): (allele) WBPaper00055326
- R13H8.6: (allele) WBPaper00002149; (allele) WBPaper00029007; (allele) WBPaper00032093
- pbs-7: (RNAi) WBPaper00029221
- phkb-1: (allele) WBPaper00054795
- atg-18: (allele) WBPaper00049105; (RNAi) WBPaper00040180
- DL2.2: (allele) WBPaper00045410
- dhs-2: (allele) WBPaper00059839
- F56A4.3: (RNAi) WBPaper00028883; (RNAi) WBPaper00031473
- let-502: (RNAi) WBPaper00035211
- ire-1: (RNAi) WBPaper00036256; (RNAi) WBPaper00040082
- phb-1: (RNAi) WBPaper00035277; (RNAi) WBPaper00045812
- ftn-1: (allele) WBPaper00040914
- metl-13: (allele) WBPaper00065634
- smk-1: (RNAi) WBPaper00031212; (RNAi) WBPaper00027157
- gsk-3 (Glycogen synthase kinase-3): (RNAi) WBPaper00041716
- nipi-3: (RNAi) WBPaper00041716
- rpn-11: (RNAi) WBPaper00029221; (RNAi) WBPaper00041716
- ugt-45: (RNAi) WBPaper00064073
- daf-12: (allele) WBPaper00002149; (RNAi) WBPaper00044685; (RNAi) WBPaper00050052; 1 more
- jun-1 (BZIP domain-containing protein;Transcription factor jun-1): (allele) WBPaper00059970; (RNAi) WBPaper00044281
- pcm-1: (RNAi) WBPaper00039785
- tbp-1: (RNAi) WBPaper00031307
- adh-1: (allele) WBPaper00059839
- C18A3.3 (putative rRNA-processing protein EBP2 homolog): (allele) WBPaper00049012
- rab-7: (RNAi) WBPaper00031212
- xbp-1: (allele) WBPaper00041512; (RNAi) WBPaper00033148; (RNAi) WBPaper00036256; 2 more
- xpa-1 (XPA C-terminal domain-containing protein): (allele) WBPaper00045612
- his-6: (RNAi) WBPaper00041716
- exo-3 (DNA-(apurinic or apyrimidinic site) endonuclease;exodeoxyribonuclease III): (allele) WBPaper00046543
- mir-81: (allele) WBPaper00054795
- apl-1 (Amyloid-beta-like protein): (allele) WBPaper00050052
- fasn-1: (RNAi) WBPaper00039835
- mod-5: (RNAi) WBPaper00048923
- F33H2.8: (RNAi) WBPaper00031212
- kin-10: (RNAi) WBPaper00041716
- ada-2: (RNAi) WBPaper00031212
- Y65B4A.2 (Peptidase C1A papain C-terminal domain-containing protein): (RNAi) WBPaper00031212
- dlk-1: (allele) WBPaper00049830
- haf-1: (allele) WBPaper00035985
- pha-4: (RNAi) WBPaper00033148; (RNAi) WBPaper00037741; (RNAi) WBPaper00040180; 1 more
- gsr-1: (allele) WBPaper00049591
- unc-85: (allele) WBPaper00066721
- abu-5: (RNAi) WBPaper00026929
- his-50: (RNAi) WBPaper00060516
- cit-1.2: (RNAi) WBPaper00031212
- sbds-1: (RNAi) WBPaper00031212; (RNAi) WBPaper00041315
- nhr-105 (Nuclear Hormone Receptor family): (RNAi) WBPaper00044281
- elt-2: (RNAi) WBPaper00028945; (RNAi) WBPaper00044091; (RNAi) WBPaper00059970
- eif-1.A: (RNAi) WBPaper00036765
- rpn-6.1: (RNAi) WBPaper00029221
- asfl-1: (allele) WBPaper00066721
- Y47D3A.35: (RNAi) WBPaper00027616
- spr-4: (RNAi) WBPaper00058720
- pat-3: (RNAi) WBPaper00041716
- set-1: (RNAi) WBPaper00040568
- kin-29: (allele) WBPaper00041842
- vps-36: (RNAi) WBPaper00031212
- pdhk-2: (RNAi) WBPaper00037741
- bar-1: (allele) WBPaper00025199
- pugs-2: (RNAi) WBPaper00036280
- mek-1: (allele) WBPaper00032241
- vps-16 (Vacuolar protein sorting-associated protein 16 homolog): (RNAi) WBPaper00031212
- phb-2: (RNAi) WBPaper00042576; (RNAi) WBPaper00035277; (RNAi) WBPaper00045812
- djr-1.2: (allele) WBPaper00042333
- set-14: (RNAi) WBPaper00040568
- ubxn-4: (RNAi) WBPaper00035294
- mpk-1: (RNAi) WBPaper00031307; (RNAi) WBPaper00036470; (RNAi) WBPaper00051025
- skr-1: (RNAi) WBPaper00029221
- mdh-2 (Malate dehydrogenase, mitochondrial): (RNAi) WBPaper00031212
- npl-4.1: (RNAi) WBPaper00031212
- his-71: (RNAi) WBPaper00031212
- snx-3: (allele) WBPaper00053421
- icd-1 (Transcription factor BTF3 homolog): (RNAi) WBPaper00046643
- lys-1: (allele) WBPaper00059839; (RNAi) WBPaper00041716
- C29F9.2: (RNAi) WBPaper00031212
- lin-44: (RNAi) WBPaper00043969
- mbk-1: (allele) WBPaper00051301
- let-92: (RNAi) WBPaper00041716
- paqr-2: (allele) WBPaper00039827
- dld-1: (RNAi) WBPaper00041750
- ifg-1 (MIF4G domain-containing protein): (RNAi) WBPaper00029008; (RNAi) WBPaper00036765
- mvk-1: (RNAi) WBPaper00031212
- lgg-1: (RNAi) WBPaper00036347; (RNAi) WBPaper00040180
- kin-20: (RNAi) WBPaper00041716
- blmp-1: (RNAi) WBPaper00031212; (RNAi) WBPaper00040568; (RNAi) WBPaper00059477
- dve-1: (RNAi) WBPaper00035483; (RNAi) WBPaper00037991; (RNAi) WBPaper00044685
- M04C9.10: (allele) WBPaper00040961
- pps-1: (RNAi) WBPaper00031212
- jmjd-3.3: (RNAi) WBPaper00040568
- mep-1: (RNAi) WBPaper00031212
- pqn-78: (RNAi) WBPaper00026929
- set-10: (RNAi) WBPaper00040568
- met-2: (allele) WBPaper00050412; (allele) WBPaper00058938
- F37C4.4: (RNAi) WBPaper00031212
- unc-51: (RNAi) WBPaper00040180
- eat-2: (RNAi) WBPaper00043981
- sphk-1: (RNAi) WBPaper00043981
- his-49: (RNAi) WBPaper00041716
- hsp-90: (RNAi) WBPaper00055030; (RNAi) WBPaper00056015; (RNAi) WBPaper00056545
- ogt-1: (allele) WBPaper00036090
- daf-3: (allele) WBPaper00038374
- his-69: (RNAi) WBPaper00041716
- his-28: (RNAi) WBPaper00060516
- cul-6 (Cullin-6): (RNAi) WBPaper00029221
- bet-1: (RNAi) WBPaper00064735
- unc-52: (RNAi) WBPaper00041315
- clec-178: (RNAi) WBPaper00031617
- dss-1: (allele) WBPaper00031869
- algn-2: (RNAi) WBPaper00027616; (RNAi) WBPaper00060662
- vit-2: (allele) WBPaper00051305
- rpn-9: (RNAi) WBPaper00029221
- daf-5: (allele) WBPaper00038374
- pnk-1: (RNAi) WBPaper00031212; (RNAi) WBPaper00005813
- mlt-3: (RNAi) WBPaper00031212
- lin-9: (allele) WBPaper00049368
- K08A8.4: (allele) WBPaper00032241
- rpt-2: (RNAi) WBPaper00029221; (RNAi) WBPaper00040446
- paa-1: (RNAi) WBPaper00041716
- oxy-4: (allele) WBPaper00033040
- ftt-2: (RNAi) WBPaper00027682; (RNAi) WBPaper00028791; (RNAi) WBPaper00034717
- lsm-3: (allele) WBPaper00047010
- rict-1: (allele) WBPaper00032936
- par-5: (RNAi) WBPaper00027682; (RNAi) WBPaper00034717
- atg-3: (RNAi) WBPaper00031212
- pbs-5: (RNAi) WBPaper00029221
- set-8: (RNAi) WBPaper00040568
- cep-1: (allele) WBPaper00033127
- ccnk-1: (RNAi) WBPaper00031212
- ntl-3: (RNAi) WBPaper00031212
- his-18: (RNAi) WBPaper00060516
- 21ur-15508: (allele) WB:WBVar00241194
- ttr-33: (allele) WBPaper00053620
- sptf-3: (RNAi) WBPaper00031307; (RNAi) WBPaper00041716; (RNAi) WBPaper00042102
- B0205.10: (RNAi) WBPaper00005342
- B0464.9: (RNAi) WBPaper00031212
- par-6: (RNAi) WBPaper00041716
- cel-1 (mRNA guanylyltransferase): (RNAi) WBPaper00031212
- nlp-7: (RNAi) WBPaper00034757; (RNAi) WBPaper00035230
- glit-1: (allele) WBPaper00045410; (allele) WBPaper00053621
- ckr-2: (RNAi) WBPaper00035230
- tin-44: (RNAi) WBPaper00045028
- wdr-48: (RNAi) WBPaper00041716
- aha-1: (RNAi) WBPaper00044281
- cah-4: (RNAi) WBPaper00037599
- cdk-12: (RNAi) WBPaper00041716
- B0464.6: (RNAi) WBPaper00031212
- F16A11.6 (ncRNA): (allele) WBPaper00040961
- rpt-6: (RNAi) WBPaper00029221
- skr-2: (RNAi) WBPaper00029221
- hsp-60: (RNAi) WBPaper00044685
- dcr-1: (allele) WBPaper00041520
- cua-1: (RNAi) WBPaper00031212
- Y47H9C.9: (RNAi) WBPaper00031212
- azin-1: (RNAi) WBPaper00046884
- mev-1: (allele) WBPaper00040161
- lmd-3: (allele) WBPaper00045309
- frh-1: (RNAi) WBPaper00035867; (RNAi) WBPaper00028282; (RNAi) WBPaper00041842; 1 more
- cul-4: (RNAi) WBPaper00029221
- K11D9.5: (RNAi) WBPaper00045829
- ubh-3: (RNAi) WBPaper00027616
- aak-2: (allele) WBPaper00041842; (RNAi) WBPaper00031212; (RNAi) WBPaper00024886; 2 more
- snap-29: (RNAi) WBPaper00041716
- mir-82: (allele) WBPaper00054795
- aip-1: (RNAi) WBPaper00031873
- cul-1: (RNAi) WBPaper00029221
- elo-5: (RNAi) WBPaper00031212
- nfu-1: (allele) WBPaper00061852
- F19H8.7: (RNAi) WBPaper00036280
- tdp-1: (RNAi) WBPaper00041295
- ceh-18 (Homeobox protein ceh-18;POU domain protein): (RNAi) WBPaper00044281
- daf-18: (allele) WBPaper00002149; (allele) WBPaper00024678; (RNAi) WBPaper00032946; 3 more
- bus-4 (N-acetylgalactosaminide beta-1,3-galactosyltransferase): (RNAi) WBPaper00031212
- tbb-6: (RNAi) WBPaper00049830
- vit-4: (allele) WBPaper00051305
- pkc-2: (allele) WB:WBVar00249457
- shc-1 (SHC-transforming protein homolog 1): (allele) WBPaper00032241
- cbp-1: (RNAi) WBPaper00035483; (RNAi) WBPaper00041716; (RNAi) WBPaper00053285
- his-63: (RNAi) WBPaper00041716
- F59B2.8: (RNAi) WBPaper00029221
- acox-1.4: (allele) WBPaper00059839
- lin-37: (allele) WBPaper00049368
- uba-1: (allele) WBPaper00032030; (RNAi) WBPaper00044685
- mir-238: (allele) WBPaper00066207
- ddl-1: (RNAi) WBPaper00040689
- ctsa-3.2: (RNAi) WBPaper00037147
- bckd-1A (2-oxoisovalerate dehydrogenase subunit alpha;2-oxoisovalerate dehydrogenase subunit alpha, mitochondrial): (RNAi) WBPaper00041750
- jmjd-1.2: (RNAi) WBPaper00040568
- vps-37: (RNAi) WBPaper00031212
- E01A2.11: (RNAi) WBPaper00066060
- srw-111: (RNAi) WBPaper00005342
- sek-3: (allele) WBPaper00049830
- ptr-23: (RNAi) WBPaper00031212
- klo-2: (RNAi) WBPaper00037595
- adt-2: (allele) WBPaper00038069; (RNAi) WBPaper00038069
- pqn-54: (RNAi) WBPaper00026929
- mcm-2: (RNAi) WBPaper00031212
- ddl-2: (RNAi) WBPaper00040689
- dod-19: (allele) WBPaper00059839
- egli-1: (allele) WBPaper00058949
- npp-3: (RNAi) WBPaper00031212
- Y47G6A.18: (RNAi) WBPaper00031212
- W03C9.5: (RNAi) WBPaper00031212
- lmn-1: (RNAi) WBPaper00031212; (RNAi) WBPaper00026936
- gld-1: (allele) WBPaper00049105; (RNAi) WBPaper00028420; (RNAi) WBPaper00005342; 1 more
- skpo-1: (allele) WBPaper00044963
- lin-35: (allele) WBPaper00049368
- C18A3.13 (ncRNA): (allele) WBPaper00049012
- png-1: (allele) WBPaper00056554
- lipl-4: (RNAi) WBPaper00040180; (RNAi) WBPaper00032310
- cdgs-1: (RNAi) WBPaper00031212
- prdx-3: (RNAi) WBPaper00027616
- pbs-2: (RNAi) WBPaper00029221
- F56G4.10: (allele) WBPaper00056554
- polg-1: (allele) WBPaper00053883
- dnj-14: (allele) WBPaper00045410; (RNAi) WBPaper00045410
- irg-8: (allele) WBPaper00059839
- pbs-4: (RNAi) WBPaper00029221
- fat-6: (RNAi) WBPaper00027707; (RNAi) WBPaper00031804
- pash-1: (allele) WBPaper00041677
- cbp-3: (RNAi) WBPaper00031212
- acs-20: (RNAi) WBPaper00031212
- gst-10: (RNAi) WBPaper00028883; (RNAi) WBPaper00031473
- skn-1: (allele) WBPaper00046170; (allele) WBPaper00056554; (RNAi) WBPaper00034757; 9 more
- mre-11: (RNAi) WBPaper00041716
- cdt-1: (RNAi) WBPaper00037867
- mdt-26: (RNAi) WBPaper00031212
- set-19: (RNAi) WBPaper00040568
- spl-1: (RNAi) WBPaper00031212
- gtf-2H5 (General transcription and DNA repair factor IIH subunit TFB5): (allele) WBPaper00062203
- set-30: (RNAi) WBPaper00040568
- C30H6.9: (allele) WBPaper00035985
- set-11: (RNAi) WBPaper00040568
- sdha-1: (RNAi) WBPaper00062577
- trpa-1: (allele) WBPaper00041652
- efl-1: (RNAi) WBPaper00059477
- dhs-3: (allele) WBPaper00059839
- lgg-3 (Ubiquitin-like protein atg-12): (RNAi) WBPaper00028973; (RNAi) WBPaper00043981; (RNAi) WBPaper00049105
- ncx-8: (RNAi) WBPaper00043925
- uggt-1: (RNAi) WBPaper00040397
- gtf-2E2: (RNAi) WBPaper00041716
- bud-31: (RNAi) WBPaper00031212
- gdi-1 (Rab GDP dissociation inhibitor): (RNAi) WBPaper00031212
- ama-1 (DNA-directed RNA polymerase II subunit RPB1): (RNAi) WBPaper00041716
- aakb-2: (RNAi) WBPaper00027616
- acdh-1: (allele) WBPaper00059839; (RNAi) WBPaper00041315
- mgrn-1: (RNAi) WBPaper00031212
- amx-3: (RNAi) WBPaper00040568
- hgap-2: (allele) WBPaper00044660; (RNAi) WBPaper00031212
- hpo-15: (RNAi) WBPaper00040568
- ssq-1: (RNAi) WBPaper00048923
- mir-4932: (allele) WBPaper00032235
- pas-1: (RNAi) WBPaper00029221
- mek-2: (RNAi) WBPaper00036470
- vps-24: (RNAi) WBPaper00031212
- srh-20: (RNAi) WBPaper00041716
- pcf-11 (CID domain-containing protein;Polyadenylation and cleavage factor homolog 11): (RNAi) WBPaper00041716
- lsm-4 (putative U6 snRNA-associated Sm-like protein LSm4): (RNAi) WBPaper00031212
- ced-4: (allele) WBPaper00046863
- mir-58.1: (allele) WBPaper00054795
- DL2.1: (allele) WBPaper00045410
- Y22F5A.9: (allele) WBPaper00059839
- dnj-21: (RNAi) WBPaper00045028
- ubl-5: (RNAi) WBPaper00037991; (RNAi) WBPaper00042524; (RNAi) WBPaper00044685
- hda-4: (allele) WBPaper00060059
- R13H8.5: (allele) WBPaper00029007; (allele) WBPaper00032093
- R13H8.3: (allele) WBPaper00029007; (allele) WBPaper00032093
- lbp-9: (RNAi) WBPaper00027616
- cup-4: (RNAi) WBPaper00034757; (RNAi) WBPaper00035230
- F56G4.8: (allele) WBPaper00056554
- eat-3: (allele) WBPaper00056369; (RNAi) WBPaper00035277
- mboa-1: (RNAi) WBPaper00031212
- dpy-27: (RNAi) WBPaper00041716
- F40G9.23: (allele) WBPaper00049450
- adr-1: (allele) WBPaper00056617
- pho-1: (allele) WBPaper00059839
- cox-5B: (RNAi) WBPaper00037991
- rhi-1: (RNAi) WBPaper00027616
- K08D8.4: (allele) WBPaper00059839
- gsa-1: (RNAi) WBPaper00031307
- pyc-1 (Pyruvate carboxylase 1;Pyruvate carboxylase subunit B): (RNAi) WBPaper00041315
- rol-3: (RNAi) WBPaper00041716
- copb-2: (RNAi) WBPaper00041716
- let-711: (RNAi) WBPaper00039835
- C15F1.13: (allele) WBPaper00032989
- sdc-2: (RNAi) WBPaper00031212
- Y73F8A.20: (RNAi) WBPaper00026929
- hyl-2: (allele) WBPaper00043981
- rab-5: (RNAi) WBPaper00035230; (RNAi) WBPaper00041716
- eif-1: (RNAi) WBPaper00036765
- C29E6.8: (allele) WBPaper00041652
- enol-1: (RNAi) WBPaper00041315
- acdh-12: (RNAi) WBPaper00041315
- damt-1: (allele) WBPaper00049012
- rpn-8: (RNAi) WBPaper00029221
- ZK973.8: (RNAi) WBPaper00038374
- sam-4: (RNAi) WBPaper00040689
- lpr-5: (RNAi) WBPaper00031212
- pat-4: (RNAi) WBPaper00044682
- calu-1: (RNAi) WBPaper00031212; (RNAi) WBPaper00048923
- sqst-1: (RNAi) WBPaper00049792
- his-55 (Histone H3): (RNAi) WBPaper00041716
- tps-2: (RNAi) WBPaper00036280
- ppfr-1: (allele) WBPaper00040961
- pgl-2: (RNAi) WBPaper00033449
- pink-1: (RNAi) WBPaper00049792
- ckr-1: (RNAi) WBPaper00035230
- lin-23: (RNAi) WBPaper00029221
- fzo-1: (allele) WBPaper00056369
- met-1: (allele) WBPaper00046612; (RNAi) WBPaper00040568; (RNAi) WBPaper00046612
- old-1: (RNAi) WBPaper00004896
- C18A3.17: (allele) WBPaper00049012
- pas-6: (RNAi) WBPaper00029221
- exc-14: (RNAi) WBPaper00031212
- R12E2.17: (RNAi) WBPaper00029221
- atp-3: (RNAi) WBPaper00041842; (RNAi) WBPaper00061870
- act-4: (RNAi) WBPaper00040446; (RNAi) WBPaper00048923
- C26B9.3: (RNAi) WBPaper00031212
- pry-1: (allele) WBPaper00059995; (RNAi) WBPaper00060779
- F53E2.2: (RNAi) WBPaper00031212
- mks-6: (allele) WBPaper00045612
- arf-5: (RNAi) WBPaper00041716
- pdk-1: (allele) WBPaper00003568
- spds-1: (RNAi) WBPaper00048923
- rcq-5: (RNAi) WBPaper00006268
- C37A5.11: (RNAi) WBPaper00060779
- mef-2: (RNAi) WBPaper00065841
- Y67D8A.6: (allele) WBPaper00054795
- icl-1 (Malate synthase): (RNAi) WBPaper00041315
- sesn-1: (allele) WBPaper00041986; (RNAi) WBPaper00041986
- F48E8.3: (RNAi) WBPaper00037066
- anr-1: (RNAi) WBPaper00040568
- daf-16 (Forkhead box protein O): (allele) WBPaper00002149; (allele) WBPaper00029007; (allele) WBPaper00031942; 38 more
- R12B2.6: (RNAi) WBPaper00031212; (RNAi) WBPaper00039835
- bec-1: (allele) WBPaper00041842; (RNAi) WBPaper00040180; (RNAi) WBPaper00035076; 4 more
- F08B1.8: (RNAi) WBPaper00041045
- cst-1: (RNAi) WBPaper00027662
- set-18: (RNAi) WBPaper00040568
- gad-3: (RNAi) WBPaper00034757
- R12B2.13: (RNAi) WBPaper00031212; (RNAi) WBPaper00039835
- set-22: (RNAi) WBPaper00040568
- lbp-4: (RNAi) WBPaper00027616
- Y77E11A.7: (RNAi) WBPaper00031212
- M57.2: (RNAi) WBPaper00031212
- tlf-1: (RNAi) WBPaper00031212
- T07D3.11: (allele) WBPaper00061892
- cup-5 (Polycystin cation channel PKD1/PKD2 domain-containing protein): (RNAi) WBPaper00035230
- lgg-2: (RNAi) WBPaper00036347
- sca-1: (RNAi) WBPaper00045829
- pdhb-1: (RNAi) WBPaper00037741
- set-6: (RNAi) WBPaper00040568
- nhr-27: (RNAi) WBPaper00044281
- hpk-1: (allele) WBPaper00051301; (RNAi) WBPaper00031212
- mdt-15: (allele) WBPaper00031850; (RNAi) WBPaper00031212; (RNAi) WBPaper00031850; 4 more
- dagl-2: (allele) WBPaper00045327
- spr-3: (RNAi) WBPaper00042423
- bus-8B: (RNAi) WBPaper00031212
- pod-2: (RNAi) WBPaper00041315; (RNAi) WBPaper00041716
- Y22F5A.8: (allele) WBPaper00059839
- F11A10.5: (RNAi) WBPaper00062232
- mxl-2: (allele) WBPaper00049450; (RNAi) WBPaper00031212
- cdr-4 (CaDmium Responsive): (RNAi) WBPaper00031378
- C34C12.2: (RNAi) WBPaper00031212
- lin-59: (RNAi) WBPaper00040568
- ufd-1 (Ubiquitin fusion degradation protein 1 homolog): (RNAi) WBPaper00031212
- scd-1: (RNAi) WBPaper00041716
- vit-1: (allele) WBPaper00051305
- pgl-1: (RNAi) WBPaper00033449
- ncbp-2: (RNAi) WBPaper00031307
- pqn-2: (RNAi) WBPaper00044685
- swsn-1: (RNAi) WBPaper00042296
- npr-35: (RNAi) WBPaper00037595
- hda-1: (RNAi) WBPaper00060084
- npp-2: (RNAi) WBPaper00031212
- T19E7.24: (allele) WBPaper00041842
- rpt-3: (RNAi) WBPaper00029221
- nstp-3: (RNAi) WBPaper00031212
- gas-1: (allele) WBPaper00040161
- taf-4: (RNAi) WBPaper00044281
- aqp-1: (allele) WB:WBVar00251211
- slcf-1: (RNAi) WBPaper00037741
- timm-23: (RNAi) WBPaper00045028
- glod-4: (RNAi) WBPaper00035083; (RNAi) WBPaper00031464
- sysm-1: (allele) WBPaper00059839
- grh-1: (RNAi) WBPaper00059477; (RNAi) WBPaper00062344
- linc-38: (allele) WBPaper00059839
- npl-4.2: (RNAi) WBPaper00031212
- ogdh-1: (RNAi) WBPaper00041750
- zipt-3: (allele) WBPaper00049012
- rpn-1: (RNAi) WBPaper00029221
- xpo-1 (Exportin-1 C-terminal domain-containing protein;Importin N-terminal domain-containing protein): (RNAi) WBPaper00041716
- akir-1: (RNAi) WBPaper00066060
- sgk-1: (allele) WBPaper00032936; (allele) WBPaper00045812
- tps-1: (RNAi) WBPaper00036280
- lem-2: (RNAi) WBPaper00026936
- cdr-6: (RNAi) WBPaper00031378
- arl-8: (RNAi) WBPaper00031212
- set-25: (RNAi) WBPaper00040568
- mex-5: (RNAi) WBPaper00041716
- agmo-1: (RNAi) WBPaper00031212; (RNAi) WBPaper00038430
- lsm-7: (RNAi) WBPaper00031212
- C03D6.9: (allele) WBPaper00066721
- hsf-1: (allele) WBPaper00040689; (RNAi) WBPaper00006377; (RNAi) WBPaper00031212; 10 more
- wrn-1: (allele) WBPaper00041652; (RNAi) WBPaper00024206
- hpo-31: (RNAi) WBPaper00031212
- Y43F4A.4: (RNAi) WBPaper00041750
- chc-1: (RNAi) WBPaper00035230
- C14A4.9: (RNAi) WBPaper00031212
- cah-3: (RNAi) WBPaper00037599
- rab-1: (RNAi) WBPaper00041716
- kat-1: (allele) WBPaper00037688
- lbp-6: (RNAi) WBPaper00027616
- rpn-3 (26S proteasome non-ATPase regulatory subunit 3): (RNAi) WBPaper00029221
- atg-7: (allele) WBPaper00049105; (RNAi) WBPaper00028973
- ints-1: (RNAi) WBPaper00031212
- aakb-1: (RNAi) WBPaper00027616
- let-653: (RNAi) WBPaper00031212
- W09H1.4: (RNAi) WBPaper00041716
- Y92H12BL.5: (RNAi) WBPaper00040568
- mpst-1: (allele) WBPaper00044324; (RNAi) WBPaper00044324
- C34C12.1: (RNAi) WBPaper00031212
- smn-1: (allele) WBPaper00032235; (RNAi) WBPaper00031212
- lin-61: (allele) WBPaper00049368
- his-2: (RNAi) WBPaper00041716
- vit-5 (Vitellogenin-5): (allele) WBPaper00051305
- glf-1 (Amine oxidase domain-containing protein): (RNAi) WBPaper00031212
- isw-1: (RNAi) WBPaper00033449; (RNAi) WBPaper00053402
- gtbp-1: (RNAi) WBPaper00064987
- rpn-2: (RNAi) WBPaper00029221; (RNAi) WBPaper00041716
- cox-5A: (RNAi) WBPaper00032427
- his-59: (RNAi) WBPaper00041716
- ubq-2: (RNAi) WBPaper00041716
- dct-1: (RNAi) WBPaper00053431; (RNAi) WBPaper00049792
- pkc-3: (RNAi) WBPaper00041716
- mig-6: (allele) WBPaper00053620
- ubql-1: (RNAi) WBPaper00035294
- utp-20 (DRIM domain-containing protein): (allele) WBPaper00041652
- gtf-2F1: (RNAi) WBPaper00031212
- lbp-8: (RNAi) WBPaper00046225
- gst-5: (RNAi) WBPaper00028883
- K08A8.8: (allele) WBPaper00032241
- rpt-5: (RNAi) WBPaper00029221
- agef-1: (RNAi) WBPaper00041716
- T07D3.10: (allele) WBPaper00061892
- unc-47 (Vesicular GABA transporter): (RNAi) WBPaper00058720
- gid-2: (allele) WBPaper00054795
- rpt-4: (RNAi) WBPaper00029221
- ain-1: (RNAi) WBPaper00031212
- pqn-79: (RNAi) WBPaper00026929
- kola-1: (RNAi) WBPaper00046057
- prdx-2: (allele) WBPaper00032399; (RNAi) WBPaper00027616
- abu-1: (RNAi) WBPaper00044685
- C16D2.1: (allele) WBPaper00059970; (RNAi) WBPaper00044281
- R13H8.4: (allele) WBPaper00032093
- tbc-7: (RNAi) WBPaper00031212
- cox-4: (RNAi) WBPaper00032427
- pck-1: (RNAi) WBPaper00041315
- let-765: (RNAi) WBPaper00031212
- D1069.3: (RNAi) WBPaper00031212
- apy-1 (Apyrase apy-1): (RNAi) WBPaper00031456
- lsm-1: (allele) WBPaper00047010
- sdhb-1: (RNAi) WBPaper00042217
- C30F12.2: (allele) WBPaper00055419
- rpn-7: (RNAi) WBPaper00029221; (RNAi) WBPaper00041716
- cyp-42A1: (RNAi) WBPaper00031212
